# primordial germ cell migration

Organism: Caenorhabditis elegans
Source: Gene Ontology annotations
Aspect: biological process
Evidence codes: IMP mutant phenotype

The orderly movement of a cell specialized to produce haploid gametes through the embryo from its site of production to the place where the gonads will form.

Genes annotated directly (1):
- ceh-18 (Homeobox protein ceh-18;POU domain protein): involved in, IMP PMID:7958868

Identifier: GO:0008354
Synonyms: embryonic germ cell migration
Parent terms: is a cell migration; part of gamete generation
